Organism: Mus musculus
Source: miEAA, miRTarBase mature

microRNAs (1):
mmu-let-7b-5p

microRNA set: Adra2a
